microRNA set: carnitine transmembrane transporter activity (GO:0015226)
Species: Mus musculus
Database: miEAA, GO Annotations indirect mature

microRNAs (18):
mmu-miR-1298-5p, mmu-miR-137-3p, mmu-miR-1b-5p, mmu-miR-297b-3p, mmu-miR-34b-5p, mmu-miR-466a-3p, mmu-miR-466b-3p, mmu-miR-466c-3p, mmu-miR-466d-3p, mmu-miR-466e-3p, mmu-miR-466f-3p, mmu-miR-466m-3p, mmu-miR-466o-3p, mmu-miR-466p-3p, mmu-miR-467g, mmu-miR-491-5p, mmu-miR-5129-5p, mmu-miR-664-3p
